Pancreas-plasma Cell
Homo sapiens, Enrichr library Tabula Sapiens

Set type: marker genes of a cell type
Resource: https://tabula-sapiens-portal.ds.czbiohub.org/

Genes (100):
- MT-ND4 (mitochondrially encoded NADH dehydrogenase 4)
- MT-CYB (mitochondrially encoded cytochrome b)
- TXNIP (thioredoxin interacting protein)
- CYBA (cytochrome b-245 alpha chain)
- SPCS1 (signal peptidase complex subunit 1)
- RPS8 (ribosomal protein S8)
- PRDX4 (peroxiredoxin 4)
- RPS5 (ribosomal protein S5)
- RPS27A (ribosomal protein S27a)
- FAU (FAU ubiquitin like and ribosomal protein S30 fusion)
- MT-ND1 (mitochondrially encoded NADH dehydrogenase 1)
- MT-CO2 (mitochondrially encoded cytochrome c oxidase II)
- RPL14 (ribosomal protein L14)
- HERPUD1 (homocysteine inducible ER protein with ubiquitin like domain 1)
- RPL28 (ribosomal protein L28)
- RPL30 (ribosomal protein L30)
- TPT1 (tumor protein, translationally-controlled 1)
- RPL3 (ribosomal protein L3)
- MT-CO1 (mitochondrially encoded cytochrome c oxidase I)
- RPS27 (ribosomal protein S27)
- MT-ND3 (mitochondrially encoded NADH dehydrogenase 3)
- RPL34 (ribosomal protein L34)
- RPL19 (ribosomal protein L19)
- FKBP11 (FKBP prolyl isomerase 11)
- RPS3 (ribosomal protein S3)
- SUB1 (SUB1 regulator of transcription)
- RPL8 (ribosomal protein L8)
- XBP1 (X-box binding protein 1)
- RPLP0 (ribosomal protein lateral stalk subunit P0)
- MT-ND2 (mitochondrially encoded NADH dehydrogenase 2)
- DERL3 (derlin 3)
- RPL9 (ribosomal protein L9)
- PPIB (peptidylprolyl isomerase B)
- RPL37 (ribosomal protein L37)
- SERF2 (small EDRK-rich factor 2)
- EEF1B2 (eukaryotic translation elongation factor 1 beta 2)
- RPL5 (ribosomal protein L5)
- RABAC1 (Rab acceptor 1)
- HSP90B1 (heat shock protein 90 beta family member 1)
- CD63 (CD63 molecule)
- PTMA (prothymosin alpha)
- RPS18 (ribosomal protein S18)
- RPS6 (ribosomal protein S6)
- SSR4 (signal sequence receptor subunit 4)
- RPS14 (ribosomal protein S14)
- RPS11 (ribosomal protein S11)
- RPS16 (ribosomal protein S16)
- RPL26 (ribosomal protein L26)
- RPS24 (ribosomal protein S24)
- RPS21 (ribosomal protein S21)
- RPL11 (ribosomal protein L11)
- RPL15 (ribosomal protein L15)
- RPL32 (ribosomal protein L32)
- UBA52 (ubiquitin A-52 residue ribosomal protein fusion product 1)
- IGLL5 (immunoglobulin lambda like polypeptide 5)
- RPS29 (ribosomal protein S29)
- SEC61B (SEC61 translocon subunit beta)
- RPL13A (ribosomal protein L13a)
- RPL35 (ribosomal protein L35)
- RPL21 (ribosomal protein L21)
- RPL6 (ribosomal protein L6)
- RPL29 (ribosomal protein L29)
- B2M (beta-2-microglobulin)
- RPS2 (ribosomal protein S2)
- RPL37A (ribosomal protein L37a)
- RPL41 (ribosomal protein L41)
- SEC11C (SEC11 homolog C, signal peptidase complex subunit)
- RPL18A (ribosomal protein L18a)
- SPCS2 (signal peptidase complex subunit 2)
- RPS15A (ribosomal protein S15a)
- EIF1 (eukaryotic translation initiation factor 1)
- RPL10A (ribosomal protein L10a)
- MT-ATP6 (mitochondrially encoded ATP synthase 6)
- RPS19 (ribosomal protein S19)
- MT-CO3 (mitochondrially encoded cytochrome c oxidase III)
- TMEM258 (transmembrane protein 258)
- RPS7 (ribosomal protein S7)
- RPS15 (ribosomal protein S15)
- RPLP2 (ribosomal protein lateral stalk subunit P2)
- RPL7A (ribosomal protein L7a)
- RPS4X (ribosomal protein S4 X-linked)
- RPL23A (ribosomal protein L23a)
- RPL12 (ribosomal protein L12)
- RPS28 (ribosomal protein S28)
- RPL35A (ribosomal protein L35a)
- MZB1 (marginal zone B and B1 cell specific protein)
- RPS9 (ribosomal protein S9)
- RPS3A (ribosomal protein S3A)
- JCHAIN (joining chain of multimeric IgA and IgM)
- SSR3 (signal sequence receptor subunit 3)
- RPL39 (ribosomal protein L39)
- RPLP1 (ribosomal protein lateral stalk subunit P1)
- RPS23 (ribosomal protein S23)
- RPS13 (ribosomal protein S13)
- RPL27A (ribosomal protein L27a)
- RPL18 (ribosomal protein L18)
- RPS25 (ribosomal protein S25)
- FTL (ferritin light chain)
- EEF1A1 (eukaryotic translation elongation factor 1 alpha 1)
- RPL36 (ribosomal protein L36)
